GO term: obsolete mitochondrion targeting sequence binding
Species: Xenopus tropicalis
Database: Gene Ontology annotations
Description: OBSOLETE. Binding to a mitochondrion targeting sequence, a specific peptide sequence that acts as a signal to localize the protein within the mitochondrion.
Identifier: GO:0030943
Synonyms: mitochondrial targeting sequence binding
Aspect: molecular function
Evidence codes: IBA biological aspect of ancestor

Genes annotated directly: enables, IBA (4):
tomm20 tomm40 tomm40l tomm70
